HIVEP1 (HIVEP zinc finger 1)
Homo sapiens, ChEA3 tissue library, osteoblast

Content: genes co-expressed with the factor in samples of this tissue

Co-expressed genes (300):
CALHM5, RC3H2, PARVA, CTTNBP2NL, PAFAH1B1, CCSER2, ZMYND11, PTPN21, SLC36A1, CAMSAP2, NAP1L3, ANKRD6, NCKAP1, MAN2A1, SEPTIN11, RNF19A, SGMS2, ROCK2, KIAA0232, SLC37A3, AKT3, MFAP3, MAN1A2, FAM91A1, ZHX1,
RAB3GAP1, VN1R83P, TMEM168, ZFP28, GNAQ, DACT1, AMMECR1L, RALGAPB, PEAK1, SOS2, AZIN1, CCN2, TRAF5, ANKRD50, MSRB3, PRKACB, GSK3B, HIPK1, PPFIBP2, SCYL2, AP4E1, HEATR5A, TBCEL, VCAN, KLHL20,
TEAD1, TRPA1, FHIP2A, LATS1, KDM1B, SEL1L, AFAP1, EIF4E3, MAPK1, ABHD13, LUZP1, C22orf23, VCL, CDH13, SCAF11, SMURF1, IDE, INHBA, ATRN, ZNF25, TNKS2, NEMF, ZFP3, SDC2, MAP9,
MTMR9, PDLIM5, DPP8, ID4, INSYN1, ABLIM1, SLC30A4, DIPK1A, RNF6, LPGAT1, PALM2AKAP2, TMEM47, KMT5B, PRDM2, MYOF, ELMO2, CALD1, ZFR, SLC9A6, MAP4K5, FAM13B, WDR47, ADAMTS2, GHR, ZNF671,
TGFBR1, RIMKLB, STK38L, ENAH, ZNF134, PDZD8, RIT1, SHOC2, SASH1, PLEKHA8, OTUD4, ZNF189, FSTL1, USP25, EDIL3, SGPL1, ZNF582, DICER1, ZNF154, MTDH, RNF146, SSH1, BPGM, ZFP69, KIF1B,
HERC2P10, DAAM1, AFF4, SGMS1, ALDH1L2, HEY2, TMEM117, ARMCX4, ALDH4A1, EVI5, VPS36, CLCC1, BMPR2, MYLK4, NCOA7, ZNF621, ZNF81, FZD7, KIDINS220, DSTNP1, AGL, ADSS2, DRD1, CLOCK, NEK7,
ZNF45, TRAF6, ZNF449, TMEM267, SEC24B, CPEB2, ZBTB21, TASOR2, ZDHHC21, DPY19L3, PIGN, SIPA1L1, KIAA1217, ANO6, LATS2, MYO6, LRP6, IGLV5-52, DNAJC3, ZNF41, YAP1, UTP14C, PRKG1, ARHGAP21, FNBP1,
DIXDC1, LPP, PABIR1, ATL1, FEM1B, ALS2, RAB30, FKTN, ZNF816, SLC1A4, USP47, KAZN, PDIK1L, INPP4A, NTN4, RBAK, RAB11FIP2, FERMT2, HSPB2, LYSMD4, USP38, MMP16, SYNJ1, PHF20, ZNF614,
RIMOC1, STAT4, SPAG9, EDEM3, KIAA1671, WDR41, NOD1, KLHL42, TMEM181, RP11-693N9.2, ZNF532, OCRL, CMKLR1, RAB23, STK17A, SORT1, PIEZO2, KCND3, OR2C3, NEO1, SPARC, WWP1, UBR3, STAM2, PIGK,
ZNF136, KIF5B, RP11-113D6.10, SLC35B3, LIG4, MYO1B, ZNF615, TLK1, DTWD2, C5orf24, TCAF1, ZFYVE16, FARP1, FBXL17, CPQ, SETD7, CLIP1, ZNF491, CTD-2623N2.3, MBNL1, YY2, SBDS, IGF1R, FHL1, WDFY1,
AKAP11, KRAS, SLAIN2, ZNF398, BST1, KLHL9, ARSB, BRD10, SLC7A6, CNTNAP5, HYCC2, MIA3, SLC12A1, ARHGAP42, RAB6A, ZC3H12B, MOSPD2, RAB18, PJA2, TMX3, PREPL, DNAJB14, ATAD1, RAPH1, ATP11B,
ZNF34, HGSNAT, PLS3, CCPG1, PDPK1, ARMCX5, GALNT1, CD58, PYROXD1, NPTN, SLC23A2, DYRK2, EFR3A, SOX6, ZNF566, LRRC37A16P, ARFIP1, BTBD7, PRUNE2, STX12, PSAT1, PFN1P6, EXOC6B, ATXN1L, GPR107
